pediatric lymphoma
Homo sapiens, Harmonizome dataset DISEASES Text-mining Gene-Disease Association Evidence Scores

Set type: disease
Association: gene-disease associations from automated text-mining of biomedical literature
Measurement: association by text-mining

Genes (13):
IRF7 CD81 IRF3 KLF4 CD9 NCAM1 CD22 SMUG1 MSH6 B3GAT1 CD34 ALK DAP
